Organism: Homo sapiens
Source: ChEA3 tissue library, skin
Content: genes co-expressed with the factor in samples of this tissue

Co-expressed genes (300):
MTND2P8, CTD-2557P19.4, DUX4L16, MTND1P35, RP11-40B20.1, OR7E96P, AC017028.1, FAM90A24, CT476828.21, CT476828.5, USP17L11, RP3-369A17.2, TRPM5, RP11-91K8.4, LL22NC03-23C6.15, RP11-432M8.21, RP11-432M8.4, RP1-298M8.1, RP1-202I21.3, SPATA31E3P, IL25, RP11-960H2.1, SIGLEC28P, RPS29P26, AC006335.6,
OR5T2, ABHD17AP8, PABPC1P8, IGKV2D-14, RP11-632K21.6, RP11-14I2.2, OR2T7, RP11-310K10.1, Z95704.3, RP11-812E19.12, RP11-146P2.1, RP11-12A20.7, MTND4P2, OR5G1P, LL22NC03-84E4.13, OR10D5P, CACNG3, MTCO2P32, TSPY11P, OR4A13P, CTB-60E11.11, PGBD4P1, DUX4L52, MMP26, MEP1AP4,
IGKV2-23, OR8K2P, RP11-393N21.1, RP11-775E10.1, TSPY8, FKBP4P8, NDUFA3P6, MTCO1P52, ATP5F1AP4, IRF5P1, RP5-1025A1.2, OR5J1P, RP11-294C11.7, RP11-399L7.3, AF146191.8, SAGE4P, RP11-8L8.1, ARAFP1, RPL6P5, IGHV3-76, VENTXP7, RP11-747H12.1, CDY2B, SIGLECL1, OR8I1P,
RP11-627K11.5, RP11-688D15.2, IGHVIV-44-1, RP11-504E21.1, CTC-369M3.1, HBBP1, OR8D4, CLUHP1, RBMY2XP, REG3A, RP11-321E2.6, WFDC9, VN1R32P, TRPC6P1, TTTY25P, RP5-1014O16.1, RP5-1014O16.9, AC016696.1, C7orf33, RP11-81A1.8, RP11-88L20.1, MRPS16P2, RP11-432M8.5, RP11-131M6.3, USP17L10,
RP11-670N15.2, AC026369.1, MOXD2P, SLC25A20P1, SPAG11A, RPS12P10, CTA-369K23.1, TRPC7, RP11-665E10.1, TSPY1, AC005626.3, OR2V1, RP4-630C24.1, IGHD3-16, MARK2P14, UBQLN1P1, TNP2, OR2M5, IL31, COX6B1P2, FOXI2, OR5B2, TSPY13P, RP11-1315F8.2, RP11-441G8.1,
CTD-2358C21.2, GP9, RP11-598O8.1, ASB10, AP005242.1, SLC29A4P2, KLF2P3, OR6Y1, OR2A12, ENPP7P9, RP11-386M24.5, PROP1, RP11-232A1.2, IGHV1OR16-1, OR1P1, RP11-529A4.12, OR13Z1P, AC079325.6, CH507-254M2.6, OPN1LW, REG1A, CAPNS1P1, CTC-422A18.1, FEM1AP4, OPALIN,
HNRNPA3P5, NPAP1P7, FGF21, OR5AN2P, RP11-548K12.5, RP11-1379J22.7, RP1-13D10.2, RP11-597A11.3, CELA1, OR13A1, WASF1P1, CLUHP5, GRPEL2P3, CICP24, MTCO1P30, RTP1, MRPS31P1, RP11-203M5.6, ZNF847P, NBPF21P, RP11-419N10.5, USP17L18, TBATA, OR3B1P, KCNK10,
CEACAM20, NXPE2P1, OR7E93P, IMMP1LP3, GPR139, AP000889.1, CEACAMP5, PPP1R10P1, AC136616.3, MTND6P20, OPN4, CICP8, CD177P1, CACNG2, NANOS2, OR10C1, KRT125P, SIX6, HTR3C, CRIPTOP5, SRMP1, RP11-147B8.4, RP11-429O2.1, YBX1P5, OR52Y1P,
RP3-406A7.1, RP11-97I14.1, OR56A4, RP11-438O11.1, NBEAP1, KRT18P16, CH507-9B2.2, RP11-134E15.1, SBK3, OR2L9P, LCNL1, PRR23D1, CDC14C, TKTL2, CDY7P, RP11-552J9.13, RP11-12A20.8, CICP17, RP11-192B18.1, RBMY1A1, MC3R, PRR23D2, ATP6V1G1P2, PHB1P20, DYTN,
DMP1, GPR152, PRAMEF35P, ITIH1, CTC-260E6.7, SALL1P1, OR5AP2, RP11-452D2.2, SPANXN1, CTD-2267D19.7, CTRB1, TLR9, C20orf173, GLDCP1, TRBV15, ANKRD60, TSPY12P, AC018865.5, TUBA5P, CA5AP1, IGKV1D-37, AC008746.9, ANHX, CNBD1, RPH3A,
RP11-368M16.6, MUC2, RP11-478C6.1, ARHGAP23P1, PTBP1P, RP11-567B20.2, RP11-361M10.3, GABRB2, RP11-986E7.2, AC026150.6, HNRNPDP2, RP11-45H22.1, RP1-300I2.3, IFNWP9, REG3G, CDK2AP2P2, CYP4F9P, HEATR9, RP11-472G23.3, ARF1P1, HNRNPA1P9, SRGNP1, RP11-499P1.1, REG4, LINGO4,
PABPN1L, OR2AE1, CTD-2057J6.1, FAM27E4, CKS1BP5, GOLGA8Q, ACTR3BP2, RP11-1236K1.8, PRSS3P3, RP11-368J21.4, CIB3, RNASEH1P1, ABHD17AP7, ATG3P1, AC114755.3, RP11-293F5.8, ZSWIM5P2, AC018712.2, CH17-118O6.4, TUBB7P, RP11-92C4.4, RETNLB, BFSP2, AC109344.1, OR4K7P

Transcription factor: PRDM9 (PR/SET domain 9)
